GO term: GDP-L-fucose synthase activity
Species: Homo sapiens
Database: Gene Ontology annotations
Description: Catalysis of the reaction: GDP-L-fucose + NAD+ = GDP-4-dehydro-6-deoxy-D-mannose + NADH + H+.
Identifier: GO:0050577
Parent terms: is a oxidoreductase activity, acting on the CH-OH group of donors, NAD or NADP as acceptor
Aspect: molecular function
Evidence codes: IBA biological aspect of ancestor; IDA direct assay; IEA electronic annotation

Genes annotated directly (1):
- GFUS (GDP-L-fucose synthase): enables, IDA PMID:8910301; IDA PMID:9525924; IEA; IBA
